Organism: Homo sapiens
Source: Probes & Drugs

Targets (4):
- CYP1A2 (cytochrome P450 family 1 subfamily A member 2): biochemical pActivity 5.5
- CYP2C19 (cytochrome P450 family 2 subfamily C member 19): biochemical pActivity 7.7
- CYP2C9 (cytochrome P450 family 2 subfamily C member 9): biochemical pActivity 5.1
- CYP2D6 (cytochrome P450 family 2 subfamily D member 6 (gene/pseudogene)): biochemical pActivity 6.3

Compound: NSC 48160
